Set: prostate gland stromal cell
Species: Homo sapiens
Database: Harmonizome dataset TISSUES Text-mining Tissue Protein Expression Evidence Scores
Set type: tissue
Association: protein-tissue associations from automated text-mining of biomedical literature
Measurement: association by text-mining

Genes (82):
CORIN AR PSG7 FGF7 PSG4 RDH16 WASF2 SMTN SLC45A3 CCDC62 TGFB1 WFDC1 ARSI CSGALNACT1 CH25H KLK3 IGFBP5 SCUBE1 FOXF2 MT1F DAPK1 FGF2 ESR1 BAMBI MYH10
DCAF6 TGFB2 RDH5 MT1E IGFBP2 VDR GLI2 GPER1 MYH11 IGF1 IGFBP3 CXCL12 CXCL3 HBEGF AKR1C2 TGFBR2 FHL2 RECK PDE5A ESRRA PSAP HGF FGF5 CYSLTR2 ACTA2
TRADD PSCA NCOA2 CYP24A1 EREG IGFBP4 TGFB3 ANXA5 CDKN2B CHRM2 ESR2 WNT10B E2F4 AKR1C3 CYP17A1 BTC PTGS2 ADRA1A STIM1 FGF1 HSD17B6 CCN2 CD82 HDAC3 CD79B
BAG1 IGF2 ERBB2 GLI1 TNC SKP2 CDC25C
